PENAMECILLIN
Homo sapiens, Probes & Drugs

Targets (7):
- MRDA: inhibitor; drug target
- DACB: inhibitor; drug target
- DACC: inhibitor; drug target
- FTSI: inhibitor; drug target
- MRCA: inhibitor; drug target
- MRCB: inhibitor; drug target
- DACA: inhibitor; drug target
